# PMC10114614-Table3.XLSX-Sheet1-MC N Up

Organism: Homo sapiens
Source: Enrichr library Rummagene signatures
Set type: gene sets mined from supplementary tables of open-access papers
Resource: https://rummagene.com/

Labelled up (277):
SERPINH1, EDF1, NUDCD3, TXNDC17, FTH1, SEC16A, INTS3, SNRNP200, COPB2, DENR, DNAJB1, SNX6, PTBP3, COL12A1, ATP6V1G1, HSP90AB3P, PRPF31, NGDN, NUCLEOLIN, YWHAZ, SNRNP70, QRSL1, PHPT1, YWHAG, SPCS1,
HNRNPH1, ARF4, PGAM4, RPS3, MYOF, EIF5AL1, ACOT7, NOP2, TOR1B, CLUH, COPZ1, RPL14, AAMP, HSP90AB1, ARF5, ACIN1, RPS20, FKBP3, TGFBI, LAMC2, SGSM3, ROCK2, AARS1, KRT18, TRIM56,
DDAH1, CLIC4, TRAP1, COL11A1, FEN1, RCC2, EIF3J, IPO5, PFDN4, RPA2, UBE2L3, CRKL, PMPCA, CBX1, C1QB, EIF2S2, NME1, PPP1R18, RTRAF, HSPA9, EIF4A2, LGALS1, IQGAP3, ARL6IP4, SOD2,
CFB, TMSB4X, PKM, ERO1A, OGFR, LPCAT4, RCN3, FBLN1, PPIB, HSP90AA1, RALB, RAB25, PIN4, PRPF6, ACTR2, MRPL55, PLS3, ANXA7, JPT1, LAMP1, NCALD, PIK3C2B, BYSL, COPS5, EPB41L2,
CALU, TARS1, POLR2H, RBBP4, PRPF8, THBS2, HNRNPD, TNC, ATP6V1F, SRP68, PPIA, DDX47, PSMD7, MESD, EFEMP2, NUP54, PLOD2, SNRPD3, GGCT, STRAP, TCEA1, NUCKS1, SNRNP40, MX1, AEBP1,
ENO1, YARS1, RPS27L, RPL18, RACK1, ZC3H15, PREP, SORD, CSTB, MIEN1, PSAT1, EIF4G1, RPSA2, KRTCAP3, HSPA5, AK1, TRAM1, RUVBL1, TIMP1, NOLC1, GTF2I, IGFBP4, BID, VBP1, L2HGDH,
MUC1, SRPK1, YWHAH, HK1, EFEMP1, SERPINA1, LDHA, SYTL1, PFKP, U2AF2, DIABLO, CCDC6, PSMB7, HSPA2, NUDC, RANGAP1, ANXA5, RPL8, OXSR1, GPHN, SMARCA5, HSPA4, GSTO1, LMCD1, STAM2,
CLIC1, PGAM1, CCDC124, ACTG1, CSNK2B, HSP90AA4P, PARN, KPNA2, ARHGAP1, SSR3, ACSL3, EIF5A, TXN, SRSF5, PTMS, COX17, PKLR, CNPY4, UBE2L5, TOMM22, PDIA3, PAICS, MYH10, AHSA1, SQSTM1,
CTNNBIP1, DTD1, SHTN1, MX2, RANBP3, DOCK7, PSPC1, ARL2, JPT2, GALE, DARS1, VCAN, CUL4B, APOH, APP, HPCAL1, S100A6, COL5A2, PRKCI, RPSA, YWHAQ, HSD17B12, GFUS, GUK1, RPA1,
STAT3, FXR1, NAE1, SPINT2, GMDS, P4HA1, SERPINB5, YBX3, PPP1CA, SUB1, HSPA13, TUBB4B, COL5A1, TACSTD2, DDX23, GRSF1, PPP1R11, TPI1, CAPRIN1, PSMA7, MYH9, NUP58, ACTL6A, SRRM1, PLOD1,
HNRNPM, PFDN1, G6PD, FN1, CUL4A, EIF2S1, RAN, RPS27, BST2, CANT1, PITRM1, EIF5B, DNAJB11, CTNNBL1, IGF2BP2, FBLN5, MTA2, DNASE2, RHOC, EPRS1, RPL34, MARCKSL1, ABLIM1, TGOLN2, RPS15,
CPN2, PDAP1

Study: PMC10114614
